# positive regulation of insulin receptor signaling pathway (GO:0046628)

Organism: Homo sapiens
Source: miEAA, GO Annotations indirect mature

microRNAs (260):
hsa-miR-548f-5p, hsa-miR-562, hsa-miR-301a-3p, hsa-miR-511-3p, hsa-miR-217-5p, hsa-miR-6770-3p, hsa-miR-942-5p, hsa-miR-497-3p, hsa-miR-548t-3p, hsa-miR-4789-3p, hsa-miR-6816-5p, hsa-miR-302a-3p, hsa-miR-548h-3p, hsa-miR-3179, hsa-miR-142-5p, hsa-miR-125b-5p, hsa-miR-29c-3p, hsa-miR-4530, hsa-miR-4311, hsa-miR-4467, hsa-miR-339-3p, hsa-miR-19b-3p, hsa-miR-1224-3p, hsa-miR-3119, hsa-miR-520b-3p,
hsa-miR-520d-3p, hsa-miR-5011-5p, hsa-miR-1914-3p, hsa-miR-6777-5p, hsa-miR-5590-3p, hsa-miR-6785-5p, hsa-miR-1915-5p, hsa-miR-3160-5p, hsa-miR-577, hsa-miR-518a-5p, hsa-miR-454-3p, hsa-miR-130a-3p, hsa-miR-6889-5p, hsa-miR-22-3p, hsa-miR-302b-3p, hsa-miR-3714, hsa-miR-320c, hsa-miR-320d, hsa-miR-8072, hsa-miR-6130, hsa-miR-130b-5p, hsa-miR-4703-5p, hsa-miR-6763-3p, hsa-miR-6881-5p, hsa-miR-663b,
hsa-miR-23b-3p, hsa-miR-204-5p, hsa-miR-615-5p, hsa-miR-302e, hsa-miR-155-5p, hsa-miR-193b-3p, hsa-miR-548d-3p, hsa-miR-199a-5p, hsa-miR-520a-3p, hsa-miR-3180-3p, hsa-miR-148a-3p, hsa-miR-3065-3p, hsa-miR-5580-3p, hsa-miR-8084, hsa-miR-5587-3p, hsa-miR-937-5p, hsa-miR-4671-3p, hsa-miR-6862-3p, hsa-miR-5186, hsa-miR-4789-5p, hsa-miR-3196, hsa-miR-9-5p, hsa-miR-105-5p, hsa-miR-1972, hsa-miR-93-5p,
hsa-miR-548at-5p, hsa-miR-92a-3p, hsa-miR-145-5p, hsa-miR-23a-3p, hsa-miR-6511a-5p, hsa-miR-5692c, hsa-miR-4428, hsa-miR-5194, hsa-miR-877-5p, hsa-miR-362-3p, hsa-miR-520c-3p, hsa-miR-183-5p, hsa-miR-340-5p, hsa-miR-218-5p, hsa-miR-152-3p, hsa-miR-302d-3p, hsa-miR-132-5p, hsa-miR-5697, hsa-miR-4632-3p, hsa-miR-1468-3p, hsa-let-7f-2-3p, hsa-miR-1277-5p, hsa-miR-6876-5p, hsa-miR-4650-5p, hsa-miR-1910-3p,
hsa-miR-6834-3p, hsa-miR-4662a-5p, hsa-miR-3936, hsa-miR-6738-5p, hsa-miR-580-5p, hsa-miR-4290, hsa-miR-6826-5p, hsa-miR-548g-5p, hsa-miR-489-3p, hsa-miR-519c-3p, hsa-miR-6127, hsa-miR-1226-3p, hsa-miR-4281, hsa-miR-4485-5p, hsa-miR-544a, hsa-miR-6799-3p, hsa-miR-3941, hsa-miR-3691-3p, hsa-miR-628-5p, hsa-miR-3960, hsa-miR-8485, hsa-miR-6078, hsa-miR-6825-5p, hsa-miR-4310, hsa-miR-149-3p,
hsa-miR-6755-5p, hsa-miR-141-5p, hsa-miR-200b-3p, hsa-miR-373-3p, hsa-miR-4476, hsa-miR-6129, hsa-miR-6793-3p, hsa-miR-124-3p, hsa-miR-520e-3p, hsa-miR-6802-3p, hsa-miR-548bb-3p, hsa-miR-144-3p, hsa-miR-519b-3p, hsa-miR-4676-3p, hsa-miR-375-3p, hsa-miR-548aa, hsa-miR-6784-3p, hsa-miR-2276-5p, hsa-miR-7108-3p, hsa-miR-3942-5p, hsa-miR-6790-3p, hsa-miR-215-5p, hsa-miR-548aw, hsa-miR-4429, hsa-miR-885-3p,
hsa-miR-4480, hsa-miR-410-3p, hsa-miR-1225-5p, hsa-miR-133b, hsa-miR-1252-3p, hsa-miR-3200-3p, hsa-miR-3120-3p, hsa-miR-34a-5p, hsa-miR-412-3p, hsa-miR-449a, hsa-miR-335-5p, hsa-miR-18a-3p, hsa-miR-192-5p, hsa-miR-128-3p, hsa-miR-452-5p, hsa-miR-6729-3p, hsa-miR-500b-3p, hsa-miR-1185-2-3p, hsa-miR-4777-3p, hsa-miR-6820-5p, hsa-miR-603, hsa-miR-4659b-3p, hsa-miR-5003-3p, hsa-miR-3180, hsa-miR-181a-5p,
hsa-miR-338-3p, hsa-miR-429, hsa-miR-4779, hsa-let-7c-5p, hsa-miR-5692b, hsa-miR-150-5p, hsa-miR-98-5p, hsa-miR-4659a-3p, hsa-miR-4728-5p, hsa-miR-519a-3p, hsa-miR-34a-3p, hsa-miR-6870-3p, hsa-miR-19a-3p, hsa-miR-3173-5p, hsa-miR-6883-5p, hsa-miR-4728-3p, hsa-miR-449b-5p, hsa-miR-3666, hsa-miR-127-5p, hsa-miR-451b, hsa-miR-6891-5p, hsa-miR-1229-3p, hsa-miR-543, hsa-miR-130b-3p, hsa-miR-4521,
hsa-miR-548x-5p, hsa-miR-384, hsa-miR-6783-5p, hsa-miR-6797-5p, hsa-miR-199b-5p, hsa-miR-3162-3p, hsa-miR-6875-3p, hsa-miR-216a-5p, hsa-miR-6752-3p, hsa-miR-548ap-3p, hsa-miR-548aj-5p, hsa-miR-181c-5p, hsa-miR-6871-3p, hsa-miR-200c-3p, hsa-miR-892c-3p, hsa-miR-138-5p, hsa-miR-1249-5p, hsa-miR-100-5p, hsa-miR-155-3p, hsa-miR-9-3p, hsa-miR-320b, hsa-miR-223-5p, hsa-miR-320a-3p, hsa-miR-3646, hsa-miR-4707-5p,
hsa-miR-5702, hsa-miR-4707-3p, hsa-miR-301b-3p, hsa-miR-432-5p, hsa-miR-652-3p, hsa-miR-7157-5p, hsa-miR-4510, hsa-miR-181b-5p, hsa-miR-221-3p, hsa-miR-329-3p, hsa-miR-3622a-3p, hsa-miR-132-3p, hsa-miR-106b-5p, hsa-miR-6798-5p, hsa-miR-6821-3p, hsa-miR-302c-3p, hsa-miR-3173-3p, hsa-miR-548ac, hsa-miR-6867-5p, hsa-miR-6133, hsa-let-7a-5p, hsa-miR-372-3p, hsa-miR-3202, hsa-miR-190a-3p, hsa-miR-4708-3p,
hsa-miR-548z, hsa-miR-4474-5p, hsa-miR-25-5p, hsa-miR-1185-1-3p, hsa-miR-331-3p, hsa-miR-4295, hsa-miR-527, hsa-miR-126-3p, hsa-miR-7-5p, hsa-miR-6090
